Organism: Homo sapiens
Source: Harmonizome dataset DepMap CRISPR Gene Dependency
Set type: cell line
Association: gene-cell line associations by sensitivity of cell line to gene knockdown
Measurement: relative cell proliferation

Genes (1166):
IL10RA, GPR107, PEX3, BLOC1S6, ABHD17B, CDC42SE2, IL10RB, SETMAR, GOLGA1, ARL5B, BATF, CETN2, PHTF2, HACD4, GLRA2, FERRY3, DPPA4, ARHGAP35, SPANXN2, PRKAG2, MAP2K4, SNTG1, PIK3R3, PPP1R21, HMGB4,
SPANXN4, UGT1A5, DEFB121, ZSCAN25, CUTC, SLC25A40, GSDMC, ZBTB41, UGT2B15, TBC1D23, EFNB2, FNIP1, MTCH1, CFAP97, CDK14, SYK, UBE2U, SP110, VTI1A, CACNG3, GLYATL2, IFNA5, PITPNB, EPS15L1, PLD5,
FCHO1, ELMOD1, CCDC77, KIAA0753, MANEA, OTUD4, MCMDC2, ZNF189, DLAT, NDRG3, PPP3CB, ZNF844, RBPJ, NUCKS1, TNFSF8, GRAMD2B, ATL1, SLC38A6, EIF4E1B, DORIP1, KANK4, VPS50, ZNF441, PPP3R1, CYP3A43,
TAS2R8, TINAG, NR2C2, ITSN2, TERB2, SETDB2, RO60, UGT3A2, RFTN1, FKBP5, PCDHGB1, ATP5MJ, ZNF564, TASL, ZNF26, ECM2, LEAP2, FAM111A, RUNDC1, CD19, DCPH1, MS4A6A, SPATA9, KRTAP3-2, RNASE2,
OSMR, RAD9B, TRAPPC6B, CCDC32, ARL1, ACSL5, PTAFR, LPCAT1, ZNF484, GALNT5, SELENOI, KCNA4, BLTP1, RGS13, IQCB1, ZNF501, PAIP2, MUL1, RGS7BP, MS4A5, ACAT1, PMP2, RAB14, RFTN2, CCDC30,
ISG15, DESI2, GLT1D1, TMEM164, SNX6, IRAK4, PPP1R42, ZCCHC3, ZNF222, ZBED8L, COMMD1, SLC10A7, ANKRD28, XKR3, SAXO6, PICALM, IKBKB, OXSR1, EVI2B, AGFG1, SEC14L1, CALCOCO2, TRAF6, ZNF605, ATAD1,
MEDAG, HYAL4, TLR6, VPS33B, RPL39L, H4C8, CCDC148, GNB4, ERP44, BST1, KRT13, FAM181A, ARL6, SELENOT, NSFL1C, TXNDC16, NKX1-2, ZNF823, CMTR2, PDGFC, CCDC122, MED13, CHUK, SMIM21, PEDS1,
RNF10, EIF4G3, NEK1, KLB, RRP8, MITD1, PAX5, PARP8, ATF2, DNASE2B, OSBPL8, TTC8, AMZ2, MSANTD4, C1orf21, SELENOK, MAGEC1, CLTA, MAP2K5, NT5C3A, RBM11, ADAM10, KRTAP5-5, KLHL5, PMCH,
PPP2R1B, UBXN10, SNTN, CYP4Z1, KERA, IFT38, FAM217B, VNN2, DYTN, ZNF624, ADIPOR2, C4BPB, MTERF1, RPRD1A, ZNF490, HS3ST5, RALGAPB, SREBF2, PDHA1, PEX14, PEX7, MS4A7, CLTRN, LMOD3, STAT3,
DTWD1, FBXO44, TMEM237, TMEM42, STX16, CCNA1, FAM133A, SC5D, LYST, RBM7, SLC25A25, YIPF4, GPSM3, CLCN3, LYPLAL1, TMEM167B, IFT88, IFNG, TPH1, RAD51AP1, RPS27L, SAT2, METTL6, LPCAT2, INSYN2A,
ME1, TGIF2, ADAM17, USP40, CMA1, KCTD9, THNSL1, RABEP1, ZNF600, ADAMTS10, SENP7, H3C6, SECISBP2L, CRIPT, SNX1, CATSPERE, AP1M1, SLC6A4, ERGIC2, CFAP47, RRAGD, SPINK14, ANKRD50, LTF, MOSPD2,
GOSR1, PIP4K2A, SPA17, PSME3IP1, RAB21, CYP2C9, CERS5, RBM46, CD3E, PON2, DNAJB7, FAM120AOS, GMEB1, DAZL, CD200, PEX13, RARA, CACNG6, AP2A1, PARP11, EBF1, GFAP, OARD1, SH2D4A, KISS1,
TM9SF4, CLEC17A, ARNT, CFAP36, SGCB, TMEM131L, GFY, RLIG1, SULT1E1, RBFOX3, CCL7, KANSL1L, ARMCX6, VPS8, PHTF1, ITFG1, IFIT1, FADS2, MIA2, ATP6V0D2, PCYT2, RNASET2, MSR1, AP3B1, FBXO7,
PLCL2, CPA6, CFH, CASD1, SCPEP1, HDGFL3, SH3GL1, CEP126, AIDA, ARHGAP8, CTSO, CABCOCO1, TGFB2, PLCH1, DEFB1, VCF1, SPRYD7, FNDC8, TYK2, RAB3GAP1, GATAD1, RGS11, TMEM184C, CCR1, FLCN,
DMTN, DSC2, RALGPS1, ZNF418, EIPR1, ZNFX1, DMXL1, SLC22A10, ANGPTL3, SLC7A13, FBXO25, SPEF2, ZNF814, MRPL42, COMMD10, EFCAB11, SRPK1, RIC3, C1GALT1C1, C1orf185, SMCO1, RUNX3, TMEM147, MDFIC, CIBAR1,
PGM2L1, SESN3, UEVLD, SLC25A21, RRAS2, KDM4C, LRRC27, ADCY7, KLRD1, OOEP, UROS, IKBKG, SMR3A, GAL3ST4, ZNF711, IFT57, CCND2, ACSL4, UGT1A10, ATP11B, RAB5IF, DNTTIP1, SHC3, C1GALT1, YIPF1,
CASR, JTB, VGLL3, REL, PIAS2, RWDD2B, FAM228A, FAM220A, CD244, ZNF160, MRPL30, CLEC4A, NWD2, ALAS1, ZSCAN4, MAP3K7, ARMH1, APOOL, CHD9, AGR3, TBC1D8B, ZNF639, PHF20L1, SRI, KLF1,
RER1, MYH3, TBC1D7, KICS2, TASP1, SPRING1, SPZ1, DPEP1, TIMD4, RGS7, FAM91A1, PCMTD2, SMIM20, C3orf62, SCAND3, MICU2, COMMD8, MS4A12, GALK2, ZNF433, RLN1, IDS, DCUN1D4, ELOVL6, IRF4,
HCAR1, MPHOSPH6, FKBP15, CAPNS2, CCL17, ABCA6, IVNS1ABP, NUP37, KSR1, LAMTOR1, ARAP2, ANGPT1, HNRNPH3, UVRAG, NECAB2, IL31, ZNF165, TMEM208, RAB5C, ZNF430, ASXL1, CASP3, SLC30A1, MR1, RNF24,
SSX5, CCDC198, ING5, GKAP1, LITAF, GZMM, DNAJB1, MS4A14, NAB1, TMEM135, SYCP1, FER, PLEK, UBE2F, MTMR8, RRH, ABCD2, SPPL3, STAT4, ZNF175, SAA4, PPP2CB, HIGD1A, AP3S1, C12orf42,
TMEM201, RCVRN, MOAP1, EYS, CCL1, GSK3B, DTNBP1, ZNF124, MNS1, ST3GAL6, EML4, HAPLN1, SERTAD3, GRXCR2, MFAP3, TBCEL, SPAG9, PTTG2, TEX47, FABP3, COX19, IFT81, VDAC2, CCDC146, TBC1D13,
SEC14L2, C16orf90, PON1, CXorf38, SGCD, MARCKSL1, MOV10L1, CSNK1G3, UNC119B, SLC11A2, TEDDM1, FH, TFG, DYNC2LI1, HEXIM2, RBIS, CHP2, CTSA, ITGA1, UGGT2, YOD1, COX7B2, TMCO2, GDI2, MEI4,
CARNMT1, ZNF684, LIN9, TMIGD1, CCNB2, ZNF480, USP46, CCDC93, FKBP7, CSPG5, ZMYM1, FAM171B, PDE8A, ABCB5, RAB18, CNRIP1, TGFBRAP1, ZNF529, HDAC10, SLC49A4, ZDHHC18, PRR16, GTSE1, LIPN, SLAMF1,
TIGD4, PPL, MAJIN, AKT3, WDR45B, AGPAT3, CEP152, EMC2, FAM161A, CTHRC1, OCRL, ZBTB1, STAU1, TSC1, ANTXR2, LATS1, HIF1A, ZNF426, CTXN2, TMEM220, COMMD3, TSEN15, FABP2, ARPC5, COL4A3,
UGT2B28, CLN5, CHPT1, ACSL1, ATP6V0E1, PHACTR2, DCAF10, STEAP2, WASHC3, CCDC88A, RCN2, ZNF528, RAB1A, NT5C3B, GSN, RGS22, TMEM45B, SAT1, MCCD1, ENTHD1, CAAP1, GNAT3, CFAP126, CCDC152, ZNF594,
MYO1D, TMEM41A, LRRIQ3, PEX1, DCANP1, ASB7, CRIP3, TEX35, SLC19A2, DTX3, MECP2, ADORA1, LENEP, PEX2, CCR4, HNRNPD, EPB41L2, CRYBA1, CKAP2L, ERLN, SWAP70, H2BC14, FAIM, ASIP, GOLT1B,
TNFSF4, SPATA22, COCH, NAA38, PTER, FNBP1, EXOC2, DCP2, SEMA3C, KAT7, ZNF90, PCDHB14, RAPGEF6, CDKL5, MARK1, VPS26A, EMC6, ZNF229, RAB11A, PCNP, PEX26, SPAST, RNF128, MAPK10, ZFAT,
DYNC1LI1, PEX19, SMIM15, TMEM50B, DSG4, SETD1B, RNF31, DCPS, ZNF679, AK2, GABARAPL2, MOB3B, OAZ1, DDX39A, PRR3, PEX10, PDK4, CSTB, FLVCR2, LRRC19, GOLGB1, VPS36, SCN3A, APEX1, DEK,
CBLC, SPAG16, PACRG, LHFPL1, FKBP3, LMOD1, HIBCH, TMEM126B, RAD18, ASNS, RBM18, SNTA1, CYP39A1, MYCBP, TCAIM, CYB561D2, LPIN1, MAPK1IP1L, MC4R, C2orf76, CNOT4, HSPBAP1, ZNF202, ZC3H4, CD55,
AK1, CDKL3, CYP3A5, PROKR2, SCIN, SHLD1, LTAP1, PSEN1, SMIM8, RHOT1, CCDC91, PIAS1, DNAJC7, RNF182, S1PR1, RFPL3, PEX12, HDLBP, PANK1, SEC22A, STK17B, SETD5, KANK2, SLC20A1, CDCA7L,
GPT2, COX16, OSBPL11, DAXX, MS4A10, RAB35, CCDC70, STAM2, ISYNA1, TBC1D5, SBF1, ASH2L, TNP2, PRKACA, ZNF891, S100B, F5, NEK5, CYP4F12, SHARPIN, PPCS, ZNF486, NUCB2, SLC16A4, OTUB2,
C16orf46, ZNF620, IPCEF1, JAK1, SH3GL2, HEMGN, TSC2, EFHB, PNPLA8, MGAT1, C11orf16, KDSR, LAYN, PTPN4, RBCK1, ZFYVE27, HELLS, SLCO6A1, TRA2A, CHCHD3, CCNT1, PEX6, RBM45, TMEM128, PCDHGA7,
GALE, GNG13, ZNF195, RHBDL2, TRIM17, WWOX, CFHR5, ZNF345, NCKIPSD, ZYG11B, WAS, FASTKD2, PSG6, PHF10, ANKMY2, BCL2, YBEY, TMX1, ZNF506, ADARB1, DDX19A, BLOC1S5, TXN2, ZNF383, LRRC36,
POLQ, CD47, ZNF69, KPNA2, PRKCB, RDX, ZFP91, RAD52, EXOG, MAP3K13, SCAF1, BBS10, MTMR9, USP18, KCNA2, RBM15, ELAVL1, BNIP3, PMEPA1, CBFB, GUCA1C, KRTAP29-1, SLFN12L, SFTPA1, RBM12,
ZNF469, USP30, GSTA5, CCR2, PTPN12, CLPB, USP4, PIK3CD, TOMM6, KRTAP4-5, JUNB, SERPINA6, VPS53, SANBR, AGL, CNGA1, BLOC1S1, COG7, VPS29, ZNF555, ELAC1, TMEM186, EPB41, MORN2, IL26,
SLC7A1, TECR, DHCR7, ZNF772, ZNF354A, VASP, CEACAM7, REG3A, ACAP2, ENTR1, KRT10, HNRNPA3, SULT2A1, DEFB129, ANKRD65, LPGAT1, FUNDC1, SLC9A9, RRP36, ARB2A, FOLH1, NCOA5, TCEAL1, GHDC, OSCP1,
S100A12, GABRA2, CCAR2, PCNT, TMEM132B, MAPK14, GALNS, HYCC1, SIK2, SPANXN3, EIF3L, CTXN3, MGAT4D, ZNF677, SNX32, BCLAF3, UCHL5, LHFPL4, SPX, LMX1A, CFAP69, LRRC39, SELENOP, RCBTB2, UBE2K,
TAX1BP1, PGC, IL27, ZNF776, UBXN4, NECAB3, ASB17, AP2B1, CD53, TCEAL9, CRYZL1, PCGF2, DYNLT1, BRI3, COQ5, CSF3, SP100, SPACDR, CYS1, ARFGAP3, P2RY10, MAN1B1, C3orf22, GPCPD1, KIF3B,
ZNF841, VMA21, HR, RNF103, TXNDC12, MKNK2, CDK3, HOXB9, NMNAT1, DAPL1, DLG3, TCEANC2, OLA1, WDR93, PIR, PSMD5, FRMD4B, SKAP2, ZNF585A, WDR59, OOSP2, CTSL, MMGT1, MAGEB5, SPRN,
TBC1D20, ZNF790, SH3BGR, RGS4, EHBP1L1, YTHDF2, RFESD, H4C4, FUBP1, GGNBP2, ZNF143, BTG1, TMEM17, DYNLT2, TRMT6, IL1RAPL2, PRKRIP1, CYBB, SVIP, CDIP1, TTLL5, TRIM36, LCMT1, STX2, ZNF596,
TOB1, MAGEH1, KGD4, MYOC, MDH2, CCDC179, VAMP7, CEP83, XAGE2, SPAM1, ARHGEF16, WDR5B, ZNF547, UBE2D2, VPS39, DFFA, CYB5B, ELAPOR2, ABCA10, VN1R1, PVALB, CDS2, RPL3L, RGL4, PI4KB,
H2AC7, ATAD5, EMX2, PIAS3, ANKFY1, KCTD16, PNLIPRP1, CD2BP2, PIMREG, ZNF181, IFNA8, C1S, ZPBP, KBTBD12, SHLD2, CTC1, STK38L, IL18, PATE4, ZNF75A, ACKR4, RABIF, PSMF1, C2orf80, WAC,
CNN1, VWC2L, POGLUT2, AMY2A, MORN1, FZD3, TRMT61A, LRRC3B, PPIH, DDX50, COIL, ZFP30, MEIOB, DKK3, CACNG2, CXCL8, MATR3, C12orf75, MAEL, TRAPPC13, POM121, PRICKLE4, DLD, STX3, TMEM178A,
ZNF665, ZNF439, HDHD5, IST1, CHKA, GBP7, STRIP1, PCDHGC5, PTDSS1, RNF40, GPR22, LGALS3, PGM3, GAS2, VAMP8, HLA-C, CCDC12, COG5, SEPTIN4, IL20RA, P3H4, ANKRA2, COLQ, HCCS, PALS2,
COG2, IER3IP1, NETO2, OSBPL9, ZNF341, CPXCR1, RCOR3, VPS26C, MTERF2, GPR21, ZNF782, TCFL5, LAGE3, VPS45, ZNF19, TAS2R39, CYSLTR1, ATXN3L, ZNF136, ZNF267, SUV39H2, USP32, FIS1, ICA1, HEXIM1,
DRG1, FLII, ARMH3, PTPN22, RRAGC, DDX17, STYX, CRTAM, MIMS1, GTPBP10, OPALIN, HEMK2, FSHR, PPP1CC, DIPK1A, TRMT1, GORAB, CCDC28B, KRTAP4-9, SH3BP5, CEPT1, CYP51A1, ARHGAP24, RBSN, HSD17B12,
FAM9B, CNBP, UGT2B17, HACD2, C6orf47, SCARF1, CT83, SLC16A11, ZNF223, CREBRF, PMM2, IL3, VN1R2, SLC12A9, ZSWIM3, ETV3

Gene list: ARH77
Immortalized Blood cell line (Cancer Dependency Map)
Link: https://depmap.org/portal/cell_line/ACH-002210
